# mitochondrial large ribosomal subunit binding

Organism: Macaca mulatta
Source: Gene Ontology annotations
Aspect: molecular function
Evidence codes: IBA biological aspect of ancestor; IEA electronic annotation

Binding to a mitochondrial large ribosomal subunit.

Genes annotated directly (1):
- MALSU1 (mitochondrial assembly of ribosomal large subunit 1): enables, IBA; IEA

Genes annotated directly: enables, IEA (5):
MTG2 MRM2 MTERF4 GTPBP10 MPV17L2

Identifier: GO:0140978
Synonyms: mitochondrial ribosomal large subunit binding
Parent terms: is a ribosomal large subunit binding; is a mitochondrial ribosome binding
